Transcription factor: RELA (RELA proto-oncogene, NF-kB subunit)
Species: Homo sapiens
Database: ChEA3, ARCHS4 co-expression library
Content: the 300 genes whose expression follows the factor's most closely across public RNA-seq samples

Co-expressed genes (300):
ZAN, KRT74, SELE, NFKB2, CLCF1, FBRS, P2RX2, PRR14, TNIP1, PRRC2A, SLC12A7, ICAM1, ARHGDIA, SBNO2, AKT1S1, HNRNPUL1, SF1, SF3A1, RAB5C, GRINA, ELF4, SZRD1, OGFR, KDM5C, SRCAP,
EEF2, PRKCSH, U2AF2, RAB35, ATXN2L, BAG6, SF3A2, PPP6R1, MAN2B1, TMEM259, GNB2, RAVER1, UPF1, POM121, BCL3, PRR12, CD40, EHD1, CHERP, ANAPC2, APH1A, PKN1, RNF40, ARHGEF2, ZNF598,
WDTC1, RELB, CRTC2, ZNF865, SART1, RAB1B, GANAB, PCNX3, SH3BP1, CSNK1D, NDOR1, TGFB1, CTDNEP1, SNRNP70, ISY1-RAB43, SCYL1, CIC, ATF4, ERF, INPPL1, MED15, PPP1R18, CHMP4B, IRAK1, SUPT6H,
PIM3, SDF4, BCL9L, ZYX, DNM2, LRP10, MOGS, PNPLA6, MARK2, ZNF768, PTPN23, CHPF2, CSNK1G2, PACS1, REXO1, SMG5, CSK, ANKRD52, CALCB, PRPF8, CLASRP, PPP1R9B, TFE3, CANT1, MINK1,
MAP3K11, DCAF15, EEF1G, SETD1A, SLC4A2, PXN, PATL1, CPSF7, SCAF1, MAPKAPK2, TRIM25, FLII, XAB2, PML, DAPK3, SLC7A1, RPS2, INTS1, ZMIZ2, ANXA11, TICAM1, PBX2, BCOR, LRRC59, EML3,
HNRNPL, CLPTM1, GRK2, PIP5K1A, SUN2, LENG8, FURIN, KMT2B, EFHD2, HLA-A, ZBTB7B, LMF2, RARA, EHBP1L1, RAPGEF1, PHRF1, CMTR1, GATAD2A, SEC16A, NCOR2, CNOT3, PRPF19, NUCB1, RPL4, TYK2,
MYH9, KDM2A, UBE2Z, ATXN7L3, GSK3A, ZDHHC5, UBALD2, DUS1L, SH3GL1, NOP53, SEPTIN9, TRIP10, GRAMD1A, STRN4, GNAI2, MLLT6, STAT6, ATP6V0C, ZNF777, PLEKHM2, MYO9B, CAPN15, SRRM2, POLR2A, BAZ2A,
PVR, MSN, AP1B1, SYMPK, EIF4G1, STX5, RPS6KA4, CLUH, CAPN1, TAOK2, MEN1, HCFC1, SEC61A1, PGAP6, MAZ, CLCN7, BCORL1, GRK6, ARHGEF1, USP19, CCDC9, SF3B2, RPL23AP42, VASP, PRKACA,
SBF1, MTA2, MGAT1, TBC1D10B, TMUB1, KLF16, NELFB, STK40, ARAP1, MAP2K2, NOP14, GTPBP1, FBRSL1, TAP2, TMEM63B, CSNK1E, ELL, MED25, ARFGAP1, INO80E, CEBPB, RNF19B, EMD, TAP1, TRABD,
CIZ1, IL4R, CAPNS1, MYO1C, TNRC18, XPO6, MBD6, PIEZO1, WDR1, AKT1, HSF1, ZDHHC8, ELK1, HNRNPUL2-BSCL2, FOSL2, CCDC71, UBA1, DOT1L, FMNL1, MVP, ADGRE5, CYTH1, SHKBP1, ARAF, PARP10,
GAK, MEF2D, PIK3R5, TRAF7, SUPT5H, KMT2D, NPLOC4, ZFAND3, EIF4H, SMCR8, REPIN1, RAB43, FBXL19, SRPRA, MTA1, PPP1R12C, POM121C, NUP210, RNF167, GMIP, GNL1, IRF2BP1, PCBP1, LASP1, ABHD17A,
TAGLN2, KHNYN, TNFRSF1A, SRRT, TBC1D9B, ULK1, MAP7D1, TLN1, NEURL4, CDC42EP1, GAA, SF3B4, DAZAP1, CARM1, TNFRSF1B, RPL28, ASXL1, MAML1, RIN3, NACC1, PTPN1, GRN, MAFK, TLE5, UBQLN4
